Organism: Homo sapiens
Source: Harmonizome dataset DisGeNET Gene-Disease Associations
Set type: disease
Association: gene-disease associations curated from genetic association studies
Measurement: genetic association by data aggregation from genome-wide association and other genetic association studies

Genes (29):
ADAMTSL2 AFF4 CHD7 COL2A1 CXCL8 DHCR7 DRD1 EBP FBN1 FGF10 FLNA FLNB FOXI1 FRAS1 FREM2 GRIP1 HOXD13 HYLS1 IDUA KCNJ10 LTBP3 MAP3K7 PCNT RSPO2 SLC26A4
TBX4 TBX5 TGFB1 WNT3

Set: Tracheal Stenosis
Link: https://www.disgenet.org/browser/0/1/0/C0040583
